retinal bipolar neuron differentiation (GO:0060040)
Rattus norvegicus, miEAA, GO Annotations indirect mature

microRNAs (1):
- rno-miR-1-3p
